# extension of a leading process involved in cell motility in cerebral cortex radial glia guided migration

Organism: Mus musculus
Source: Gene Ontology annotations
Aspect: biological process
Evidence codes: IMP mutant phenotype

The rearrangements of the microtubule cytoskeleton that result in the extension of a leading process, where this process is involved in the movement of cells along radial glial cells.

Genes annotated directly (1):
- Srgap2 (SLIT-ROBO Rho GTPase activating protein 2): involved in, IMP PMID:19737524

Identifier: GO:0021816
Parent terms: is a modulation of microtubule cytoskeleton involved in cerebral cortex radial glia guided migration; is a pseudopodium assembly
